Abnormal midface morphology
Homo sapiens, Human Phenotype Ontology gene annotations

An anomaly of the midface, which is a region and not an anatomical term. It extends, superiorly, from the inferior orbital margin to, inferiorly, the level of nasal base. It is formed by the maxilla (upper jaw) and zygoma and cheeks and malar region. Traditionally, the nose and premaxilla are not included in the midface.

Identifier: HP:0000309
Synonyms: Abnormal morphology of the midface; Abnormality of the midface; Anomaly of the midface
Parent terms: is a Abnormality of the face
Child terms with annotated genes: Abnormal cheek morphology (305); Abnormal zygomatic bone morphology (257); Midface retrusion (311); Hyperplasia of midface (6)
Further genes annotated only to more specific terms: 676

Genes with this phenotype in their diseases (4):
- CDH11 (cadherin 11): Branchioskeletogenital syndrome (ORPHA:1299, very frequent)
- FGFR3 (fibroblast growth factor receptor 3): Achondroplasia (ORPHA:15, frequent)
- PTRH2 (peptidyl-tRNA hydrolase 2): Infantile multisystem neurologic-endocrine-pancreatic disease (ORPHA:456312, frequent)
- SMCHD1 (structural maintenance of chromosomes flexible hinge domain containing 1): Hyposmia-nasal and ocular hypoplasia-hypogonadotropic hypogonadism syndrome (ORPHA:2250, very frequent)
